GO term: cellular detoxification of fluoride
Species: Nakaseomyces glabratus CBS 138
Database: Gene Ontology annotations
Description: Any process carried out at the cellular level that reduces or removes the toxicity of a fluoride. These may include chemical modification or transport of fluoride away from sensitive areas and to compartments or complexes whose purpose is sequestration of the toxic substance.
Identifier: GO:0140114
Parent terms: is a detoxification of inorganic compound; is a cellular detoxification; part of cellular response to fluoride
Aspect: biological process
Evidence codes: IEA electronic annotation

Genes annotated directly (1):
- CAGL0D04422g: acts upstream of or within, IEA
